# Noise-4 iModulon

Organism: Pseudomonas putida KT2440
Source: iModulonDB, dataset precise321
Method: independent component analysis of an RNA expression compendium
Expression variance explained: 0.08%

Member genes:
- kdpF (PP_5660): potassium-transporting ATPase F

Function: Noise, kdpF, too small peptide
Category: Uncharacterized
